# Charcot-Marie-Tooth disease type 2KK

Organism: Homo sapiens
Source: Alliance of Genome Resources disease annotations
Evidence codes: IAGP association of genotype and phenotype

A Charcot-Marie-Tooth disease type 2 characterized by motor nerves in the lower limbs, leading to gait difficulties with foot drop, increased falls, muscle atrophy of the lower limbs, and areflexia that has material basis in homozygous mutation in the ARHGAP19 gene on chromosome 10q24.

Associated genes (1):
- ARHGAP19 (Rho GTPase activating protein 19): implicated, IAGP

Identifier: DOID:0061251
Synonyms: Charcot-Marie-Tooth disease, axonal, type 2KK; CMT2KK
Parent terms: is a Charcot-Marie-Tooth disease type 2; is a autosomal recessive disease
